Dermatitis, Atopic
Homo sapiens, Enrichr library PhenGenI Association 2021

Set type: genes mapped to variants associated with a trait
Resource: https://www.ncbi.nlm.nih.gov/gap/phegeni

Genes (127):
ACTL9, ADAMTS10, ADO, AKAP8P1, ALDH7A1P4, ANXA6, AP5B1, ATP6V1G2-DDX39B, BLTP1, CAPSL, CARD11, CCDC80, CCDST, CD200R1L, CD207, CEP76, CHST8, CLEC16A, CRCT1, CRNN, CYP24A1, DDX39B, DMRTA1, EFHC1, ELF2P2,
EMSY, ETS1, FGF20, GLB1, GPSM3, GRM4, HLA-B, HLA-DQA1, HLA-DRB1, HNRNPA1P74, HRNR, IKZF3, IL13, IL15RA, IL18R1, IL18RAP, IL1R1, IL2, IL21, IL2RA, IL6R, IL7R, JKAMPP1, KIF3A, KIRREL3-AS3,
KPNA3, KRT8P26, LCE1E, LCE3E, LCE5A, LDLR, LGMNP1, LINC00299, LINC00709, LINC00824, LINC01209, LOC101927027, LOC101927178, LOC101927260, LRRC32, MFN2, MGMT, MIR6720, MRPL49P2, MRPS21, MTND5P15, MYT1L, NBAS, NCF4, NLRP10,
OR10A3, OR2W5, OVOL1, OVOL1-AS1, PBX2, PFDN4, PKDCC, PPP2R3C, PRKRA, PRR5L, PTPN2, PTPRN2, PUS10, R3HCC1L, RAD50, RASIP1, REL, RNA5SP299, RNF111, RPL6P25, RPS5P5, RPTN, RSL24D1, RTEL1, RTEL1-TNFRSF6B,
SCAPER, SDK1, SLC6A15, SMARCA4, SNRPEP5, SOCS3, SPRR1B, SPRR3, STARP1, STAT3, STEAP2-AS1, TGM3, THA1P, THEMIS, TNFRSF6B, TNIP1, TNXB, TRPC3, TSBP1, UBA52P6, VAX2, WASF5P, XIRP2, XIRP2-AS1, ZBTB10,
ZGLP1, ZNF365
